Organism: Homo sapiens
Source: Harmonizome dataset GO Biological Process Annotations
Set type: biological process
Association: gene-biological process associations from curated gene annotations
Measurement: association by literature curation

Genes (17):
HYAL1 CDKN1A HYAL3 HMGN1 IL12B IL12A RELA HYAL2 XPC MSH2 MFAP4 MME STK11 CRIP1 IVL BCL2 ERCC6

Gene set: response to uv-b
Any process that results in a change in state or activity of a cell or an organism (in terms of movement, secretion, enzyme production, gene expression, etc.) as a result of a UV-B radiation stimulus. UV-B radiation (UV-B light) spans the wavelengths 290 to 320 nm. (Gene Ontology, GO_0010224)
Link: http://amigo.geneontology.org/amigo/term/GO:0010224
